# L-isoleucine transmembrane transporter activity

Organism: Pseudomonas aeruginosa PAO1
Source: Gene Ontology annotations
Aspect: molecular function
Evidence codes: IBA biological aspect of ancestor

Enables the transfer of L-isoleucine from one side of a membrane to the other. L-isoleucine is (2R*,3R*)-2-amino-3-methylpentanoic acid.

Genes annotated directly: enables, IBA (6):
braB, PA4910, braD, braZ, PA4912, braF

Identifier: GO:0015188
Parent terms: is a neutral L-amino acid transmembrane transporter activity; is a L-amino acid transmembrane transporter activity; is a branched-chain amino acid transmembrane transporter activity
